Gene list: EPI-1650-1 (MAP2K4)
Species: Homo sapiens
Database: Harmonizome dataset NURSA Protein Complexes
Set type: protein complex
Association: protein-protein complex associations by identification of protein in complex recovered using IP-MS
Measurement: protein complex by immuno-precipitation followed by mass spectrometry

Genes (112):
- TUBA1C (tubulin alpha 1c)
- NDRG1 (N-myc downstream regulated 1)
- TRAF7 (TNF receptor associated factor 7)
- HSPG2 (heparan sulfate proteoglycan 2)
- BCL7C (BAF chromatin remodeling complex subunit BCL7C)
- ATP5F1B (ATP synthase F1 subunit beta)
- RBBP4 (RB binding protein 4, chromatin remodeling factor)
- H2AZ2 (H2A.Z variant histone 2)
- HNRNPU (heterogeneous nuclear ribonucleoprotein U)
- ACP2 (acid phosphatase 2, lysosomal)
- NUMA1 (nuclear mitotic apparatus protein 1)
- ACTB (actin beta)
- HSPB1 (heat shock protein family B (small) member 1)
- GAPDH (glyceraldehyde-3-phosphate dehydrogenase)
- TUBA3E (tubulin alpha 3e)
- RPL11 (ribosomal protein L11)
- DCD (dermcidin)
- NPM1 (nucleophosmin 1)
- MAP2K4 (mitogen-activated protein kinase kinase 4)
- VDAC1 (voltage dependent anion channel 1)
- CCDC88A (coiled-coil and HOOK domain protein 88A)
- TUBB7P (tubulin beta 7 pseudogene)
- JAKMIP1 (janus kinase and microtubule interacting protein 1)
- FHL3 (four and a half LIM domains 3)
- TADA3 (transcriptional adaptor 3)
- ACTG1 (actin gamma 1)
- SMARCC2 (SWI/SNF related BAF chromatin remodeling complex subunit C2)
- HSPA1B (heat shock protein family A (Hsp70) member 1B)
- TARS3 (threonyl-tRNA synthetase 3)
- CARD10 (caspase recruitment domain family member 10)
- SMARCD1 (SWI/SNF related BAF chromatin remodeling complex subunit D1)
- PCBP1 (poly(rC) binding protein 1)
- VIM (vimentin)
- HSPA1A (heat shock protein family A (Hsp70) member 1A)
- CCT8 (chaperonin containing TCP1 subunit 8)
- EIF4A2 (eukaryotic translation initiation factor 4A2)
- GBP1 (guanylate binding protein 1)
- MATR3 (matrin 3)
- TAF10 (TATA-box binding protein associated factor 10)
- LMNA (lamin A/C)
- SMARCB1 (SWI/SNF related BAF chromatin remodeling complex subunit B1)
- MAD1L1 (mitotic arrest deficient 1 like 1)
- H4C1 (H4 clustered histone 1)
- HSP90AB1 (heat shock protein 90 alpha family class B member 1)
- POLDIP3 (DNA polymerase delta interacting protein 3)
- SF3B3 (splicing factor 3b subunit 3)
- TCF12 (transcription factor 12)
- TARDBP (TAR DNA binding protein)
- YWHAG (tyrosine 3-monooxygenase/tryptophan 5-monooxygenase activation protein gamma)
- HSPA8 (heat shock protein family A (Hsp70) member 8)
- MAD2L1 (mitotic arrest deficient 2 like 1)
- TRIP13 (thyroid hormone receptor interactor 13)
- DDX39A (DExD-box helicase 39A)
- SRP9 (signal recognition particle 9)
- RFC4 (replication factor C subunit 4)
- TUBB3 (tubulin beta 3 class III)
- EXOC2 (exocyst complex component 2)
- ERI3 (ERI1 exoribonuclease family member 3)
- EIF4A1 (eukaryotic translation initiation factor 4A1)
- TUBB4B (tubulin beta 4B class IVb)
- HSP90AA1 (heat shock protein 90 alpha family class A member 1)
- SMARCD2 (SWI/SNF related BAF chromatin remodeling complex subunit D2)
- ACTL6A (actin like 6A)
- UBQLN1 (ubiquilin 1)
- RPL22 (ribosomal protein L22)
- EEF1A1 (eukaryotic translation elongation factor 1 alpha 1)
- HNRNPK (heterogeneous nuclear ribonucleoprotein K)
- RAB37 (RAB37, member RAS oncogene family)
- RUVBL1 (RuvB like AAA ATPase 1)
- FBXW10 (F-box and WD repeat domain containing 10)
- RPS3 (ribosomal protein S3)
- RAVER1 (ribonucleoprotein, PTB binding 1)
- PCBP2 (poly(rC) binding protein 2)
- TUBB2A (tubulin beta 2A class IIa)
- DPF2 (double PHD fingers 2)
- DSG1 (desmoglein 1)
- EEF1A2 (eukaryotic translation elongation factor 1 alpha 2)
- FEN1 (flap structure-specific endonuclease 1)
- DDB1 (damage specific DNA binding protein 1)
- TUBB6 (tubulin beta 6 class V)
- PCMT1 (protein-L-isoaspartate (D-aspartate) O-methyltransferase)
- RPLP2 (ribosomal protein lateral stalk subunit P2)
- ACTG2 (actin gamma 2, smooth muscle)
- TUBB (tubulin beta class I)
- HSPA2 (heat shock protein family A (Hsp70) member 2)
- ZRANB1 (zinc finger RANBP2-type containing 1)
- MYL6 (myosin light chain 6)
- TUBA4A (tubulin alpha 4a)
- PRPH (peripherin)
- EIF4A3 (eukaryotic translation initiation factor 4A3)
- HSPA5 (heat shock protein family A (Hsp70) member 5)
- ASAP2 (ArfGAP with SH3 domain, ankyrin repeat and PH domain 2)
- PTBP3 (polypyrimidine tract binding protein 3)
- H2BC13 (H2B clustered histone 13)
- UBQLN4 (ubiquilin 4)
- TADA1 (transcriptional adaptor 1)
- HSPA1L (heat shock protein family A (Hsp70) member 1 like)
- TMEM109 (transmembrane protein 109)
- HSPA6 (heat shock protein family A (Hsp70) member 6)
- DSP (desmoplakin)
- GTF2I (general transcription factor IIi)
- PRDX1 (peroxiredoxin 1)
- FOXP4 (forkhead box P4)
- TAF5L (TATA-box binding protein associated factor 5 like)
- NMI (N-myc and STAT interactor)
- RUVBL2 (RuvB like AAA ATPase 2)
- PCMTD1 (protein-L-isoaspartate (D-aspartate) O-methyltransferase domain containing 1)
- EEF1G (eukaryotic translation elongation factor 1 gamma)
- TRRAP (transformation/transcription domain associated protein)
- SMARCE1 (SWI/SNF related BAF chromatin remodeling complex subunit E1)
- DDX5 (DEAD-box helicase 5)
- ARID1A (AT-rich interaction domain 1A)
